Organism: Drosophila melanogaster
Source: Gene Ontology annotations
Aspect: biological process
Evidence codes: IGI genetic interaction; IMP mutant phenotype; NAS non-traceable author statement; TAS traceable author statement

Genes annotated directly (8):
- tai (taiman): involved in, IGI with EcR PMID:41411219
- EcR (Ecdysone receptor): involved in, IMP PMID:41411219
- zld (zelda): involved in, IMP PMID:41411219
- dsx (doublesex): involved in, TAS PMID:8970731
- her (hermaphrodite): involved in, NAS PMID:11256069
- ix (intersex): involved in, TAS PMID:11256069
- tra2 (transformer 2): involved in, TAS PMID:8970731
- qkr58E-2 (quaking related 58E-2): involved in, IMP PMID:41411219

GO term: female somatic sex determination
The determination of sex and sexual phenotypes in a female organism's soma.
Identifier: GO:0019101
Parent terms: is a somatic sex determination; is a female sex determination
